negative regulation of caveolin-mediated endocytosis (GO:2001287)
Homo sapiens, miEAA, GO Annotations indirect mature

microRNAs (11):
hsa-miR-1225-3p, hsa-miR-1233-3p, hsa-miR-3689d, hsa-miR-6134, hsa-miR-665, hsa-miR-6807-5p, hsa-miR-6840-3p, hsa-miR-6851-5p, hsa-miR-6880-5p, hsa-miR-7-5p, hsa-miR-7847-3p
